Ebola virus - Gabon (1994-1997): curated Gene Ontology annotations
Source: UniProt-GOA
Evidence codes: ISS sequence or structural similarity

extracellular region (cellular component, GO:0005576)
- GP (Pre-small/secreted glycoprotein): located in, ISS

host cell cytoplasm (cellular component, GO:0030430)
- VP40 (Matrix protein VP40): located in, ISS
- NP (Nucleoprotein): located in, ISS

host cell endomembrane system (cellular component, GO:0033645)
- VP24 (Membrane-associated protein VP24): located in, ISS
- VP40: located in, ISS

host cell late endosome membrane (cellular component, GO:0044185)
- VP40: located in, ISS

host cell plasma membrane (cellular component, GO:0020002)
- VP24: located in, ISS
- VP40: located in, ISS
- GP: located in, ISS

virion membrane (cellular component, GO:0055036)
- VP24: located in, ISS
- VP40: located in, ISS
- GP: located in, ISS
